# Cement_gland

Organism: Homo sapiens
Source: Enrichr library Jensen TISSUES
Set type: genes or proteins expressed in a tissue or cell type
Resource: http://tissues.jensenlab.org/

Genes (18):
HOXB9, OTX2, HOXD1, NOG, PITX1, SERP2, LRRC9, AGR2, XCL2, ELAPOR1, LYPD3, BMP4, CHRD, ELAPOR2, FST, TXNDC12, AGR3, ADA2
